# Zinc fingers C2H2-type (ZNF)

Organism: Homo sapiens
Source: HGNC gene groups

The Cys2His2-like fold group is by far the best-characterized class of zinc fingers and are extremely common in mammalian transcription factors. These domains adopt a simple ββα fold and have the amino acid Sequence motif:  X2-Cys-X2,4-Cys-X12-His-X3,4,5-His References: PMID:16606702.

Members (784):
ADNP ADNP2 AEBP2 ANKZF1 APTX ATF2 ATF7 ATMIN BCL11A BCL11B BCL6 BCL6B BNC1 BNC2 CASZ1 CHAMP1 CPXCR1 CREB5 CTCF CTCFL DNAJC21 DPF1 DPF2 DPF3 DUSP12
DZIP1 DZIP1L E4F1 EEA1 EGR1 EGR2 EGR3 EGR4 FEZF1 FEZF2 FIZ1 GFI1 GFI1B GLI1 GLI2 GLI3 GLI4 GLIS1 GLIS2 GLIS3 GPATCH8 GTF3A GZF1 HIC1 HIC2
HINFP HIVEP1 HIVEP2 HIVEP3 IKZF1 IKZF2 IKZF3 IKZF4 IKZF5 INSM1 INSM2 JAZF1 KLF1 KLF10 KLF11 KLF12 KLF13 KLF14 KLF15 KLF16 KLF17 KLF18 KLF2 KLF3 KLF4
KLF5 KLF6 KLF7 KLF8 KLF9 LOC102723636 MAZ MECOM MTF1 MYNN MZF1 NUFIP1 OSR1 OSR2 OVOL1 OVOL2 OVOL3 PATZ1 PEG3 PHF20 PLAG1 PLAGL1 PLAGL2 POGZ PRDM1
PRDM10 PRDM12 PRDM13 PRDM14 PRDM15 PRDM16 PRDM2 PRDM4 PRDM5 PRDM6 PRDM7 PRDM8 PRDM9 PRMT3 RBAK RBM10 RBM5 RBSN REPIN1 REST RLF RREB1 SALL1 SALL2 SALL3
SALL4 SCAPER SCRT1 SCRT2 SLC2A4RG SNAI1 SNAI2 SNAI3 SORBS2 SP1 SP2 SP3 SP4 SP5 SP6 SP7 SP8 SP9 SUZ12 TRERF1 TRMT1L TRPS1 TSHZ1 TSHZ2 TSHZ3
VEZF1 WIZ WT1 YOD1 YY1 YY2 ZBTB1 ZBTB10 ZBTB11 ZBTB12 ZBTB14 ZBTB16 ZBTB17 ZBTB18 ZBTB2 ZBTB20 ZBTB21 ZBTB22 ZBTB24 ZBTB25 ZBTB26 ZBTB3 ZBTB32 ZBTB33 ZBTB34
ZBTB35 ZBTB37 ZBTB38 ZBTB39 ZBTB4 ZBTB40 ZBTB41 ZBTB42 ZBTB43 ZBTB44 ZBTB45 ZBTB46 ZBTB47 ZBTB48 ZBTB49 ZBTB5 ZBTB6 ZBTB7A ZBTB7B ZBTB7C ZBTB8A ZBTB8B ZBTB9 ZEB1 ZEB2
ZFAT ZFHX2 ZFHX3 ZFHX4 ZFP1 ZFP14 ZFP2 ZFP28 ZFP3 ZFP30 ZFP37 ZFP41 ZFP42 ZFP57 ZFP62 ZFP64 ZFP69 ZFP69B ZFP82 ZFP90 ZFP91 ZFP92 ZFPM1 ZFPM2 ZFTA
ZFX ZFY ZHX1 ZHX2 ZHX3 ZIC1 ZIC2 ZIC3 ZIC4 ZIC5 ZIK1 ZIM2 ZIM3 ZKSCAN1 ZKSCAN2 ZKSCAN3 ZKSCAN4 ZKSCAN5 ZKSCAN7 ZKSCAN8 ZNF10 ZNF100 ZNF101 ZNF106 ZNF107
ZNF112 ZNF114 ZNF117 ZNF12 ZNF121 ZNF124 ZNF132 ZNF133 ZNF134 ZNF135 ZNF136 ZNF138 ZNF14 ZNF140 ZNF141 ZNF142 ZNF143 ZNF146 ZNF148 ZNF154 ZNF155 ZNF157 ZNF16 ZNF160 ZNF165
ZNF169 ZNF17 ZNF174 ZNF175 ZNF177 ZNF18 ZNF180 ZNF181 ZNF182 ZNF184 ZNF189 ZNF19 ZNF195 ZNF197 ZNF2 ZNF20 ZNF200 ZNF202 ZNF205 ZNF207 ZNF208 ZNF211 ZNF212 ZNF213 ZNF214
ZNF215 ZNF217 ZNF219 ZNF22 ZNF221 ZNF222 ZNF223 ZNF224 ZNF225 ZNF226 ZNF227 ZNF229 ZNF23 ZNF230 ZNF232 ZNF233 ZNF234 ZNF235 ZNF236 ZNF239 ZNF24 ZNF248 ZNF25 ZNF250 ZNF251
ZNF253 ZNF254 ZNF256 ZNF257 ZNF26 ZNF260 ZNF263 ZNF264 ZNF266 ZNF267 ZNF268 ZNF271P ZNF273 ZNF274 ZNF275 ZNF276 ZNF277 ZNF28 ZNF280A ZNF280B ZNF280C ZNF280D ZNF281 ZNF282 ZNF283
ZNF284 ZNF285 ZNF285BP ZNF285CP ZNF286A ZNF286B ZNF287 ZNF292 ZNF296 ZNF3 ZNF30 ZNF300 ZNF302 ZNF304 ZNF311 ZNF316 ZNF317 ZNF318 ZNF319 ZNF32 ZNF320 ZNF322 ZNF324 ZNF324B ZNF326
ZNF329 ZNF331 ZNF333 ZNF334 ZNF335 ZNF337 ZNF33A ZNF33B ZNF34 ZNF341 ZNF343 ZNF345 ZNF347 ZNF35 ZNF350 ZNF354A ZNF354B ZNF354C ZNF358 ZNF362 ZNF365 ZNF366 ZNF367 ZNF37A ZNF37BP
ZNF37CP ZNF382 ZNF383 ZNF384 ZNF391 ZNF394 ZNF395 ZNF396 ZNF397 ZNF398 ZNF404 ZNF407 ZNF408 ZNF41 ZNF410 ZNF414 ZNF415 ZNF416 ZNF417 ZNF418 ZNF419 ZNF420 ZNF423 ZNF425 ZNF426
ZNF428 ZNF429 ZNF43 ZNF430 ZNF431 ZNF432 ZNF433 ZNF436 ZNF438 ZNF439 ZNF44 ZNF440 ZNF441 ZNF442 ZNF443 ZNF444 ZNF445 ZNF446 ZNF449 ZNF45 ZNF451 ZNF454 ZNF460 ZNF461 ZNF462
ZNF467 ZNF468 ZNF469 ZNF470 ZNF471 ZNF473 ZNF479 ZNF48 ZNF480 ZNF483 ZNF484 ZNF485 ZNF486 ZNF487 ZNF488 ZNF490 ZNF491 ZNF492 ZNF493 ZNF496 ZNF497 ZNF500 ZNF501 ZNF502 ZNF503
ZNF506 ZNF507 ZNF510 ZNF511 ZNF512 ZNF512B ZNF513 ZNF514 ZNF516 ZNF517 ZNF518A ZNF518B ZNF519 ZNF521 ZNF524 ZNF525 ZNF526 ZNF527 ZNF528 ZNF529 ZNF530 ZNF532 ZNF534 ZNF536 ZNF540
ZNF541 ZNF542P ZNF543 ZNF544 ZNF546 ZNF547 ZNF548 ZNF549 ZNF550 ZNF551 ZNF552 ZNF554 ZNF555 ZNF556 ZNF557 ZNF558 ZNF559 ZNF560 ZNF561 ZNF562 ZNF563 ZNF564 ZNF565 ZNF566 ZNF567
ZNF568 ZNF569 ZNF56P ZNF57 ZNF570 ZNF571 ZNF572 ZNF573 ZNF574 ZNF575 ZNF576 ZNF577 ZNF578 ZNF579 ZNF580 ZNF581 ZNF582 ZNF583 ZNF584 ZNF585A ZNF585B ZNF586 ZNF587 ZNF587B ZNF589
ZNF592 ZNF593 ZNF594 ZNF595 ZNF596 ZNF597 ZNF598 ZNF599 ZNF600 ZNF605 ZNF606 ZNF607 ZNF608 ZNF609 ZNF610 ZNF611 ZNF613 ZNF614 ZNF615 ZNF616 ZNF618 ZNF619 ZNF620 ZNF621 ZNF623
ZNF624 ZNF625 ZNF626 ZNF627 ZNF628 ZNF629 ZNF630 ZNF639 ZNF641 ZNF644 ZNF646 ZNF648 ZNF649 ZNF652 ZNF653 ZNF654 ZNF655 ZNF658 ZNF66 ZNF660 ZNF662 ZNF663P ZNF664 ZNF665 ZNF667
ZNF668 ZNF669 ZNF670 ZNF671 ZNF672 ZNF674 ZNF675 ZNF676 ZNF677 ZNF678 ZNF679 ZNF680 ZNF681 ZNF682 ZNF683 ZNF684 ZNF687 ZNF688 ZNF689 ZNF69 ZNF691 ZNF692 ZNF695 ZNF696 ZNF697
ZNF699 ZNF7 ZNF70 ZNF700 ZNF701 ZNF703 ZNF704 ZNF705A ZNF705B ZNF705CP ZNF705D ZNF705EP ZNF705G ZNF706 ZNF707 ZNF708 ZNF709 ZNF71 ZNF710 ZNF711 ZNF713 ZNF714 ZNF716 ZNF717 ZNF718
ZNF721 ZNF722 ZNF723 ZNF724 ZNF726 ZNF727 ZNF728 ZNF729 ZNF730 ZNF732 ZNF735 ZNF736 ZNF737 ZNF738 ZNF73P ZNF74 ZNF740 ZNF746 ZNF747 ZNF749 ZNF75A ZNF75BP ZNF75CP ZNF75D ZNF76
ZNF761 ZNF763 ZNF764 ZNF765 ZNF766 ZNF767P ZNF768 ZNF77 ZNF770 ZNF771 ZNF772 ZNF773 ZNF774 ZNF775 ZNF776 ZNF777 ZNF778 ZNF780A ZNF780B ZNF781 ZNF782 ZNF783 ZNF784 ZNF785 ZNF786
ZNF787 ZNF788P ZNF789 ZNF79 ZNF790 ZNF791 ZNF792 ZNF793 ZNF799 ZNF8 ZNF80 ZNF800 ZNF804A ZNF804B ZNF805 ZNF807P ZNF808 ZNF81 ZNF812P ZNF813 ZNF814 ZNF816 ZNF821 ZNF823 ZNF827
ZNF829 ZNF83 ZNF831 ZNF835 ZNF836 ZNF837 ZNF839 ZNF84 ZNF841 ZNF843 ZNF844 ZNF845 ZNF846 ZNF85 ZNF850 ZNF852 ZNF853 ZNF860 ZNF865 ZNF875 ZNF878 ZNF879 ZNF880 ZNF883 ZNF888
ZNF891 ZNF892 ZNF90 ZNF91 ZNF92 ZNF93 ZNF98 ZNF99 ZSCAN1 ZSCAN10 ZSCAN12 ZSCAN16 ZSCAN18 ZSCAN2 ZSCAN20 ZSCAN21 ZSCAN22 ZSCAN23 ZSCAN25 ZSCAN26 ZSCAN29 ZSCAN30 ZSCAN31 ZSCAN32 ZSCAN4
ZSCAN5A ZSCAN5B ZSCAN5C ZSCAN5DP ZSCAN9 ZUP1 ZXDA ZXDB ZXDC

Identifier: HGNC group 28
Parent terms: subgroup of Zinc fingers
